# KID syndrome ORPHA:477

Organism: Homo sapiens
Source: Enrichr library Orphanet Augmented 2021
Set type: genes associated with a disease
Resource: http://www.orphadata.org/

Genes (100):
- KRT6A (keratin 6A)
- KLK7 (kallikrein related peptidase 7)
- LY6D (lymphocyte antigen 6 family member D)
- RHCG (Rh family C glycoprotein)
- DSG3 (desmoglein 3)
- PKP1 (plakophilin 1)
- LCE3E (late cornified envelope 3E)
- MPZL2 (myelin protein zero like 2)
- SDR16C5 (short chain dehydrogenase/reductase family 16C member 5)
- KRT5 (keratin 5)
- KRT16P3 (keratin 16 pseudogene 3)
- GPR87 (G protein-coupled receptor 87)
- CRCT1 (cysteine rich C-terminal 1)
- CLCA4 (chloride channel accessory 4)
- DSG1 (desmoglein 1)
- IL36R (interleukin 36 receptor)
- CWH43 (cell wall biogenesis 43 C-terminal homolog)
- SPRR1B (small proline rich protein 1B)
- KRTDAP (keratinocyte differentiation associated protein)
- SPRR3 (small proline rich protein 3)
- KLK8 (kallikrein related peptidase 8)
- S100A7 (S100 calcium binding protein A7)
- IL36G (interleukin 36 gamma)
- CLCA2 (chloride channel accessory 2)
- FAT2 (FAT atypical cadherin 2)
- IVL (involucrin)
- SPRR1A (small proline rich protein 1A)
- SLURP1 (secreted LY6/PLAUR domain containing 1)
- KRT16P6 (keratin 16 pseudogene 6)
- CALML3 (calmodulin like 3)
- CBLC (Cbl proto-oncogene C)
- GRHL3 (grainyhead like transcription factor 3)
- SPRR2B (small proline rich protein 2B)
- SGPP2 (sphingosine-1-phosphate phosphatase 2)
- LGALS7B (galectin 7B)
- LCE3D (late cornified envelope 3D)
- IL36RN (interleukin 36 receptor antagonist)
- TP53AIP1 (tumor protein p53 regulated apoptosis inducing protein 1)
- SPRR2D (small proline rich protein 2D)
- SFN (stratifin)
- FOXQ1 (forkhead box Q1)
- SYT8 (synaptotagmin 8)
- KLK10 (kallikrein related peptidase 10)
- KRT78 (keratin 78)
- SPRR2A (small proline rich protein 2A)
- GJB2 (gap junction protein beta 2)
- GJB4 (gap junction protein beta 4)
- RPTN (repetin)
- SERPINB4 (serpin family B member 4)
- CERS3 (ceramide synthase 3)
- KLK9 (kallikrein related peptidase 9)
- GJB3 (gap junction protein beta 3)
- KRT6B (keratin 6B)
- ADGRF4 (adhesion G protein-coupled receptor F4)
- LCE1C (late cornified envelope 1C)
- KLK5 (kallikrein related peptidase 5)
- PNLIPRP3 (pancreatic lipase related protein 3)
- KRT14 (keratin 14)
- SCEL (sciellin)
- KRT17 (keratin 17)
- SERPINB5 (serpin family B member 5)
- FOXN1 (forkhead box N1)
- SDCBP2 (syndecan binding protein 2)
- KRT6C (keratin 6C)
- RNASE7 (ribonuclease A family member 7)
- RAET1L (retinoic acid early transcript 1L)
- CAPNS2 (calpain small subunit 2)
- DEFB1 (defensin beta 1)
- IRF6 (interferon regulatory factor 6)
- CRNN (cornulin)
- LIPK (lipase family member K)
- PGLYRP3 (peptidoglycan recognition protein 3)
- ITGB4 (integrin subunit beta 4)
- GPR15LG (G protein-coupled receptor 15 ligand)
- SERPINB13 (serpin family B member 13)
- TRIM29 (tripartite motif containing 29)
- FAM25A (family with sequence similarity 25 member A)
- COL17A1 (collagen type XVII alpha 1 chain)
- GJB5 (gap junction protein beta 5)
- GJB6 (gap junction protein beta 6)
- LGALS7 (galectin 7)
- CDS1 (CDP-diacylglycerol synthase 1)
- S100A14 (S100 calcium binding protein A14)
- PGLYRP4 (peptidoglycan recognition protein 4)
- KRT16 (keratin 16)
- SPRR2E (small proline rich protein 2E)
- PRSS22 (serine protease 22)
- CALML5 (calmodulin like 5)
- LAD1 (ladinin 1)
- EHF (ETS homologous factor)
- TACSTD2 (tumor associated calcium signal transducer 2)
- SACK1C (scaffolding CK1 anchoring protein C)
- SERPINB3 (serpin family B member 3)
- TFCP2L1 (transcription factor CP2 like 1)
- SPRR4 (small proline rich protein 4)
- WFDC5 (WAP four-disulfide core domain 5)
- DUOXA1 (dual oxidase maturation factor 1)
- OVOL1 (ovo like transcriptional repressor 1)
- FGFBP1 (fibroblast growth factor binding protein 1)
- SPRR2G (small proline rich protein 2G)
